# ADP biosynthetic process

Organism: Rattus norvegicus
Source: Gene Ontology annotations
Aspect: biological process
Evidence codes: IBA biological aspect of ancestor; IDA direct assay; IEA electronic annotation

The chemical reactions and pathways resulting in the formation of ADP, adenosine 5'-diphosphate.

Genes annotated directly (4):
- Ak1 (adenylate kinase 1): involved in, IDA PMID:19049516; IEA
- Ak2 (adenylate kinase 2): involved in, IDA PMID:5123889; IEA; IBA
- Ak3 (adenylate kinase 3): involved in, IDA PMID:5010295; IDA PMID:5123889; IEA
- Ak4 (adenylate kinase 4): involved in, IEA

Identifier: GO:0006172
Synonyms: ADP anabolism; ADP biosynthesis; ADP formation; ADP synthesis
Parent terms: is a purine ribonucleotide biosynthetic process; is a purine ribonucleoside diphosphate biosynthetic process; is a ADP metabolic process
